Organism: Homo sapiens
Source: miEAA, NPInter mature

microRNAs (100):
hsa-miR-125a-3p, hsa-miR-22-3p, hsa-miR-760, hsa-miR-1243, hsa-miR-454-3p, hsa-miR-616-3p, hsa-miR-301b-3p, hsa-miR-148a-3p, hsa-miR-323b-3p, hsa-miR-1301-3p, hsa-miR-466, hsa-miR-30a-3p, hsa-miR-1976, hsa-miR-30d-3p, hsa-miR-942-5p, hsa-miR-135b-5p, hsa-miR-516b-3p, hsa-miR-203a-3p, hsa-miR-3182, hsa-miR-19b-2-5p, hsa-miR-1267, hsa-miR-19a-3p, hsa-miR-624-3p, hsa-miR-613, hsa-miR-1299,
hsa-miR-1248, hsa-miR-508-3p, hsa-miR-497-3p, hsa-miR-449c-3p, hsa-miR-877-3p, hsa-miR-130b-3p, hsa-miR-582-3p, hsa-miR-610, hsa-miR-1321, hsa-miR-501-3p, hsa-miR-219a-1-3p, hsa-miR-103a-2-5p, hsa-miR-483-3p, hsa-miR-1-3p, hsa-miR-206, hsa-miR-499a-3p, hsa-miR-935, hsa-miR-516a-3p, hsa-miR-300, hsa-miR-342-3p, hsa-miR-376a-5p, hsa-miR-4307, hsa-miR-561-3p, hsa-miR-599, hsa-miR-3120-3p,
hsa-miR-1224-3p, hsa-miR-4329, hsa-miR-155-3p, hsa-miR-298, hsa-miR-136-3p, hsa-miR-641, hsa-miR-423-3p, hsa-miR-1909-3p, hsa-miR-345-5p, hsa-miR-567, hsa-miR-1228-3p, hsa-miR-362-3p, hsa-miR-3140-3p, hsa-miR-626, hsa-miR-374b-3p, hsa-miR-27b-3p, hsa-miR-450b-3p, hsa-miR-512-3p, hsa-miR-655-3p, hsa-miR-744-3p, hsa-miR-181b-3p, hsa-miR-548n, hsa-miR-19b-1-5p, hsa-miR-1236-3p, hsa-miR-129-2-3p,
hsa-miR-26b-3p, hsa-miR-615-3p, hsa-miR-367-3p, hsa-miR-370-3p, hsa-miR-629-3p, hsa-miR-374a-3p, hsa-miR-548t-5p, hsa-miR-1179, hsa-miR-485-3p, hsa-miR-381-3p, hsa-miR-579-3p, hsa-miR-138-1-3p, hsa-miR-377-3p, hsa-miR-4279, hsa-miR-329-3p, hsa-miR-606, hsa-miR-125b-2-3p, hsa-miR-6835-3p, hsa-miR-3119, hsa-miR-4287, hsa-miR-875-3p, hsa-miR-548k, hsa-miR-330-3p, hsa-miR-378a-5p, hsa-miR-30e-3p

microRNA set: PTMA
